Organism: Rattus norvegicus
Source: miEAA, KEGG mature

microRNAs (2):
rno-miR-21-5p, rno-let-7i-5p

microRNA set: Allograft rejection
